GO term: cellular response to glutathione
Species: Rattus norvegicus
Database: Gene Ontology annotations
Description: Any process that results in a change in state or activity of a cell (in terms of movement, secretion, enzyme production, gene expression, etc.) as a result of a glutathione stimulus.
Identifier: GO:0072753
Parent terms: is a response to glutathione; is a cellular response to nitrogen compound; is a cellular response to oxygen-containing compound
Aspect: biological process
Evidence codes: IEA electronic annotation; ISO sequence orthology

Genes annotated directly (1):
- Afg3l2 (AFG3 like matrix AAA peptidase subunit 2): involved in, IEA; ISO
